Set: pharynx
Species: Danio rerio
Database: FishEnrichr library Anatomy GeneRIF Predicted zscore
Set type: genes predicted for the term from their co-expression with genes already linked to it

Genes (40):
alcamb, amotl2a, boc, cdon, cemip2, col4a5, col4a6, crabp2a, dld, dlx3b, dusp6, epha4a, fbn3, fgf3, fgfr1a, foxc1a, frem1b, gli1, gli2a, gli2b, gpc4, greb1, hmcn2, ism1, lama1,
lama5, lamb1a, net1, notch3, ptch2, sec31a, smo, sulf1, tfap2c, tp63, vangl2, wls, wnt5b, yap1, znf503
